Bone Marrow Diseases
Homo sapiens, Enrichr library DisGeNET

Set type: genes associated with a disease
Resource: https://www.disgenet.org

Genes (36):
- MYC (MYC proto-oncogene, bHLH transcription factor)
- IL2RB (interleukin 2 receptor subunit beta)
- ATF7IP (activating transcription factor 7 interacting protein)
- CCND1 (cyclin D1)
- VDR (vitamin D receptor)
- SPP1 (secreted phosphoprotein 1)
- PTPN13 (protein tyrosine phosphatase non-receptor type 13)
- CD38 (CD38 molecule)
- MBP (myelin basic protein)
- LPIN2 (lipin 2)
- NR1I2 (nuclear receptor subfamily 1 group I member 2)
- TINF2 (TERF1 interacting nuclear factor 2)
- TTR (transthyretin)
- BMP4 (bone morphogenetic protein 4)
- IL17A (interleukin 17A)
- THBS1 (thrombospondin 1)
- IL15 (interleukin 15)
- MTHFR (methylenetetrahydrofolate reductase)
- HIF1A (hypoxia inducible factor 1 subunit alpha)
- CDAN1 (codanin 1)
- PIGA (phosphatidylinositol glycan anchor biosynthesis class A)
- SLC52A2 (solute carrier family 52 member 2)
- PWAR1 (Prader Willi/Angelman region RNA 1)
- F2R (coagulation factor II thrombin receptor)
- PGP (phosphoglycolate phosphatase)
- CNTN2 (contactin 2)
- IL2 (interleukin 2)
- CSF2 (colony stimulating factor 2)
- TNF (tumor necrosis factor)
- LAMC2 (laminin subunit gamma 2)
- ATM (ATM serine/threonine kinase)
- PDCD1 (programmed cell death 1)
- NQO2 (N-ribosyldihydronicotinamide:quinone dehydrogenase 2)
- IGH (immunoglobulin heavy locus)
- ABCC12 (ATP binding cassette subfamily C member 12)
- AMN (amnion associated transmembrane protein)
